Organism: Sus scrofa
Source: Gene Ontology annotations
Aspect: biological process
Evidence codes: IBA biological aspect of ancestor; IEA electronic annotation

Genes annotated directly (1):
- CAT (catalase): involved in, IEA; IBA

Genes annotated directly: involved in, IBA (5):
PRDX4, GPX3, PRDX2, PRDX5, GPX1

Genes annotated directly: involved in, IEA (5):
- PXDN (peroxidasin)
- LPO (lactoperoxidase)
- APOA4 (apolipoprotein A4)
- EPX (eosinophil peroxidase)
- MPO (myeloperoxidase)

GO term: hydrogen peroxide catabolic process
The chemical reactions and pathways resulting in the breakdown of hydrogen peroxide (H2O2).
Identifier: GO:0042744
Synonyms: H2O2 catabolic process; hydrogen peroxide breakdown; hydrogen peroxide catabolism; hydrogen peroxide degradation
Parent terms: is a catabolic process; is a hydrogen peroxide metabolic process
